Gene list: plastid-encoded plastid RNA polymerase complex B
Species: Homo sapiens
Database: Enrichr library Jensen COMPARTMENTS
Set type: proteins located in a subcellular compartment
Resource: http://compartments.jensenlab.org/

Genes (97):
- ACP1 (acid phosphatase 1)
- ACP2 (acid phosphatase 2, lysosomal)
- ACP3 (acid phosphatase 3)
- ACY1 (aminoacylase 1)
- ADA (adenosine deaminase)
- ADH1A (alcohol dehydrogenase 1A (class I), alpha polypeptide)
- ADH1B (alcohol dehydrogenase 1B (class I), beta polypeptide)
- ADH4 (alcohol dehydrogenase 4 (class II), pi polypeptide)
- ADK (adenosine kinase)
- AFM (afamin)
- AGBL2 (AGBL carboxypeptidase 2)
- AK1 (adenylate kinase 1)
- AK2 (adenylate kinase 2)
- AK3 (adenylate kinase 3)
- AK4 (adenylate kinase 4)
- ANPEP (alanyl aminopeptidase, membrane)
- ARX (aristaless related homeobox)
- BLNK (B cell linker)
- C5AR1 (complement C5a receptor 1)
- CA2 (carbonic anhydrase 2)
- CFB (complement factor B)
- DALIR (DNMT1-associated long intergenic non-coding RNA)
- DSPP (dentin sialophosphoprotein)
- ENO1 (enolase 1)
- ESD (esterase D)
- FGF19 (fibroblast growth factor 19)
- FH (fumarate hydratase)
- FUCA1 (alpha-L-fucosidase 1)
- GANC (glucosidase alpha, neutral C)
- GAPDH (glyceraldehyde-3-phosphate dehydrogenase)
- GART (phosphoribosylglycinamide formyltransferase, phosphoribosylglycinamide synthetase, phosphoribosylaminoimidazole synthetase)
- GBA2 (glucosylceramidase beta 2)
- GC (GC vitamin D binding protein)
- GLA (galactosidase alpha)
- GLB1 (galactosidase beta 1)
- GLO1 (glyoxalase I)
- GPD2 (glycerol-3-phosphate dehydrogenase 2)
- GPI (glucose-6-phosphate isomerase)
- GPT (glutamic--pyruvic transaminase)
- GPT2 (glutamic--pyruvic transaminase 2)
- GSR (glutathione-disulfide reductase)
- GUK1 (guanylate kinase 1)
- GUSB (glucuronidase beta)
- HAGH (hydroxyacylglutathione hydrolase)
- HBB (hemoglobin subunit beta)
- HEXA (hexosaminidase subunit alpha)
- HPRT1 (hypoxanthine phosphoribosyltransferase 1)
- IDH1 (isocitrate dehydrogenase (NADP(+)) 1)
- IDH2 (isocitrate dehydrogenase (NADP(+)) 2)
- INPP5J (inositol polyphosphate-5-phosphatase J)
- ITPA (inosine triphosphatase)
- KRT1 (keratin 1)
- KRT15 (keratin 15)
- LAP3 (leucine aminopeptidase 3)
- LDHA (lactate dehydrogenase A)
- LDHB (lactate dehydrogenase B)
- LDHC (lactate dehydrogenase C)
- LIPA (lipase A, lysosomal acid type)
- MDH1 (malate dehydrogenase 1)
- MDH2 (malate dehydrogenase 2)
- ME1 (malic enzyme 1)
- MMP11 (matrix metallopeptidase 11)
- MPI (mannose phosphate isomerase)
- NDUFAB1 (NADH:ubiquinone oxidoreductase subunit AB1)
- NT5C (5', 3'-nucleotidase, cytosolic)
- OMA1 (OMA1 zinc metallopeptidase)
- OR4Q3 (olfactory receptor family 4 subfamily Q member 3)
- OR5AC2 (olfactory receptor family 5 subfamily AC member 2)
- PAX9 (paired box 9)
- PCOLCE (procollagen C-endopeptidase enhancer)
- PEBP1 (phosphatidylethanolamine binding protein 1)
- PEPD (peptidase D)
- PGC (progastricsin)
- PGD (phosphogluconate dehydrogenase)
- PGM1 (phosphoglucomutase 1)
- PGM2 (phosphoglucomutase 2)
- PGM3 (phosphoglucomutase 3)
- PIGC (phosphatidylinositol glycan anchor biosynthesis class C)
- PIGQ (phosphatidylinositol glycan anchor biosynthesis class Q)
- PKM (pyruvate kinase M1/2)
- PMPCB (peptidase, mitochondrial processing subunit beta)
- PRKG1 (protein kinase cGMP-dependent 1)
- PRTN3 (proteinase 3)
- PTER (phosphotriesterase related)
- RAP1B (RAP1B, member of RAS oncogene family)
- RNPEP (arginyl aminopeptidase)
- SART1 (spliceosome associated factor 1, recruiter of U4/U6.U5 tri-snRNP)
- SCN2A (sodium voltage-gated channel alpha subunit 2)
- SHMT1 (serine hydroxymethyltransferase 1)
- SHMT2 (serine hydroxymethyltransferase 2)
- SNRPE (small nuclear ribonucleoprotein polypeptide E)
- SOD1 (superoxide dismutase 1)
- SORD (sorbitol dehydrogenase)
- STAB2 (stabilin 2)
- TGM1 (transglutaminase 1)
- THBS1 (thrombospondin 1)
- TPI1 (triosephosphate isomerase 1)
